Organism: Drosophila melanogaster
Source: Gene Ontology annotations
Aspect: biological process
Further genes annotated only to more specific terms: 1151
Evidence codes: IDA direct assay; IEA electronic annotation; ISS sequence or structural similarity

Genes annotated directly (2):
- eIF4E1 (eukaryotic translation initiation factor 4E1): involved in, IDA PMID:8663200
- Lsm12a (LSM12 homolog a): involved in, ISS

Genes annotated directly: involved in, IEA (10):
Ars2 Cbp80 CG10214 CG13690 CG3515 CG7907 Rrp6 Trf4-2 trsn wisp

GO term: RNA metabolic process
The cellular chemical reactions and pathways involving RNA, ribonucleic acid, one of the two main type of nucleic acid, consisting of a long, unbranched macromolecule formed from ribonucleotides joined in 3',5'-phosphodiester linkage.
Identifier: GO:0016070
Synonyms: RNA metabolism
Parent terms: is a nucleic acid metabolic process
Child terms with annotated genes: mitochondrial RNA metabolic process (43); tRNA metabolic process (159); RNA catabolic process (143); RNA modification (129); miRNA metabolic process (11); mRNA metabolic process (402); rRNA metabolic process (197); snRNA metabolic process (43); sno(s)RNA metabolic process (13); RNA biosynthetic process (1038); antisense RNA metabolic process (1); RNA decapping (12)
